# tetrahydrofolylpolyglutamate synthase activity

Organism: Gallus gallus
Source: Gene Ontology annotations
Aspect: molecular function
Evidence codes: IBA biological aspect of ancestor; IEA electronic annotation

Catalysis of the reaction: ATP + tetrahydrofolyl-(Glu)(n) + L-glutamate = ADP + phosphate + tetrahydrofolyl-(Glu)(n+1).

Genes annotated directly (1):
- FPGS (folylpolyglutamate synthase): enables, IEA; IBA

Identifier: GO:0004326
Synonyms: folylpolyglutamate synthase activity
Parent terms: is a acid-amino acid ligase activity
